Set: Corticomedullary Thymic Epithelial cell - Thoracic Thymus
Species: Homo sapiens
Database: Enrichr library HuBMAP ASCTplusB augmented 2022
Set type: marker genes of a cell type
Resource: https://hubmapconsortium.github.io/ccf-asct-reporter/

Genes (110):
- A2ML1 (alpha-2-macroglobulin like 1)
- ACKR1 (atypical chemokine receptor 1 (Duffy blood group))
- ADGRG2 (adhesion G protein-coupled receptor G2)
- AK4 (adenylate kinase 4)
- ANKRD22 (ankyrin repeat domain 22)
- ANKRD65 (ankyrin repeat domain 65)
- ATP10B (ATPase phospholipid transporting 10B (putative))
- B3GALT5 (beta-1,3-galactosyltransferase 5)
- BCAM (basal cell adhesion molecule (Lutheran blood group))
- C1S (complement C1s)
- C2 (complement C2)
- C7 (complement C7)
- CCL2 (C-C motif chemokine ligand 2)
- CCL21 (C-C motif chemokine ligand 21)
- CCL25 (C-C motif chemokine ligand 25)
- CCN1 (cellular communication network factor 1)
- CD209 (CD209 molecule)
- CDH3 (cadherin 3)
- CGNL1 (cingulin like 1)
- CLEC7A (C-type lectin domain containing 7A)
- CLIC2 (CLIC family member 2)
- CNTNAP2 (contactin associated protein 2)
- COL4A1 (collagen type IV alpha 1 chain)
- COL4A2 (collagen type IV alpha 2 chain)
- COLEC12 (collectin subfamily member 12)
- CPXM2 (carboxypeptidase X, M14 family member 2)
- CPZ (carboxypeptidase Z)
- CREG1 (cellular repressor of E1A stimulated genes 1)
- CRIPTO (cripto, EGF-CFC family member)
- CTSV (cathepsin V)
- CX3CL1 (C-X3-C motif chemokine ligand 1)
- CXCL12 (C-X-C motif chemokine ligand 12)
- CYP26B1 (cytochrome P450 family 26 subfamily B member 1)
- DIPK2B (divergent protein kinase domain 2B)
- DOC2B (double C2 domain beta)
- DPT (dermatopontin)
- DSC2 (desmocollin 2)
- DSG3 (desmoglein 3)
- EMCN (endomucin)
- FBXL7 (F-box and leucine rich repeat protein 7)
- FGFR2 (fibroblast growth factor receptor 2)
- FILIP1 (filamin A interacting protein 1)
- FOXN1 (forkhead box N1)
- FRMD1 (FERM domain containing 1)
- GALNT16 (polypeptide N-acetylgalactosaminyltransferase 16)
- GDA (guanine deaminase)
- GOLM1 (golgi membrane protein 1)
- GPNMB (glycoprotein nmb)
- HCFC1R1 (host cell factor C1 regulator 1)
- HSPB8 (heat shock protein family B (small) member 8)
- HTRA1 (HtrA serine peptidase 1)
- IFI27 (interferon alpha inducible protein 27)
- IGSF6 (immunoglobulin superfamily member 6)
- ITGA8 (integrin subunit alpha 8)
- KRT19 (keratin 19)
- KRT5 (keratin 5)
- KRT8 (keratin 8)
- LILRB5 (leukocyte immunoglobulin like receptor B5)
- LPAR1 (lysophosphatidic acid receptor 1)
- LUM (lumican)
- MALL (mal, T cell differentiation protein like)
- MCOLN3 (mucolipin TRP cation channel 3)
- MFAP5 (microfibril associated protein 5)
- NCCRP1 (NCCRP1, F-box associated domain containing)
- NES (nestin)
- NFAM1 (NFAT activating protein with ITAM motif 1)
- NID1 (nidogen 1)
- P3H2 (prolyl 3-hydroxylase 2)
- PAK3 (p21 (RAC1) activated kinase 3)
- PALMD (palmdelphin)
- PAPLN (papilin, proteoglycan like sulfated glycoprotein)
- PARD6G (par-6 family cell polarity regulator gamma)
- PCDH12 (protocadherin 12)
- PCSK6 (proprotein convertase subtilisin/kexin type 6)
- PDZD2 (PDZ domain containing 2)
- PKP1 (plakophilin 1)
- PLTP (phospholipid transfer protein)
- PMP22 (peripheral myelin protein 22)
- PNMA8A (PNMA family member 8A)
- POSTN (periostin)
- PRELP (proline and arginine rich end leucine rich repeat protein)
- PREX2 (phosphatidylinositol-3,4,5-trisphosphate dependent Rac exchange factor 2)
- PRRG4 (proline rich and Gla domain 4)
- PRSS16 (serine protease 16)
- PRSS8 (serine protease 8)
- RAB42 (RAB42, member RAS oncogene family)
- RGS5 (regulator of G protein signaling 5)
- RTL8B (retrotransposon Gag like 8B)
- SDC2 (syndecan 2)
- SFRP1 (secreted frizzled related protein 1)
- SHE (Src homology 2 domain containing E)
- SIGLEC8 (sialic acid binding Ig like lectin 8)
- SLC34A2 (solute carrier family 34 member 2)
- SLC46A1 (solute carrier family 46 member 1)
- SLC47A1 (solute carrier family 47 member 1)
- SLCO2B1 (solute carrier organic anion transporter family member 2B1)
- SLIT3 (slit guidance ligand 3)
- SOX6 (SRY-box transcription factor 6)
- SRPX (sushi repeat containing protein X-linked)
- SYNPO2 (synaptopodin 2)
- TCIM (transcriptional and immune response regulator)
- TFPI2 (tissue factor pathway inhibitor 2)
- TGM2 (transglutaminase 2)
- TM4SF1 (transmembrane 4 L six family member 1)
- TMEM119 (transmembrane protein 119)
- TMEM150C (transmembrane protein 150C)
- TMEM54 (transmembrane protein 54)
- TPBG (trophoblast glycoprotein)
- VSTM4 (V-set and transmembrane domain containing 4)
- ZBED2 (zinc finger BED-type containing 2)
